# apoptotic process involved in development

Organism: Danio rerio
Source: Gene Ontology annotations
Aspect: biological process
Evidence codes: IBA biological aspect of ancestor

Any apoptotic process that is involved in anatomical structure development.

Genes annotated directly: involved in, IBA (5):
xkr6a xkr6b xkr8.1 xkr8.2 xkr8.4

Further genes annotated to more specific terms (6):
en2a, cdh13, perp, angptl4, scrib, tp53

Identifier: GO:1902742
Synonyms: apoptotic cell death involved in anatomical structure development; apoptotic cell death involved in development of an anatomical structure; apoptotic process involved in anatomical structure development; apoptotic process involved in development of an anatomical structure; apoptotic programmed cell death involved in anatomical structure development; apoptotic programmed cell death involved in development of an anatomical structure
Parent terms: is a apoptotic process; part of anatomical structure development
Child terms with annotated genes: apoptotic process involved in morphogenesis (6)
